Organism: Homo sapiens
Source: miEAA, GO Annotations indirect mature

microRNAs (85):
- hsa-miR-149-3p
- hsa-miR-124-3p
- hsa-miR-34c-5p
- hsa-miR-6780a-5p
- hsa-miR-24-3p
- hsa-miR-3122
- hsa-miR-30c-2-3p
- hsa-miR-548t-3p
- hsa-miR-4728-5p
- hsa-miR-539-5p
- hsa-miR-486-3p
- hsa-miR-3662
- hsa-miR-449b-5p
- hsa-let-7a-5p
- hsa-miR-548o-3p
- hsa-miR-1323
- hsa-miR-6785-5p
- hsa-miR-887-5p
- hsa-miR-3187-3p
- hsa-miR-3913-5p
- hsa-miR-3190-5p
- hsa-miR-192-5p
- hsa-miR-5693
- hsa-miR-450a-1-3p
- hsa-miR-193b-3p
- hsa-miR-5007-3p
- hsa-miR-30d-5p
- hsa-miR-1272
- hsa-miR-98-5p
- hsa-miR-5680
- hsa-miR-551b-5p
- hsa-miR-4529-3p
- hsa-miR-6788-5p
- hsa-miR-3185
- hsa-miR-34a-5p
- hsa-miR-1273h-5p
- hsa-miR-8058
- hsa-miR-30b-5p
- hsa-miR-4789-5p
- hsa-miR-3689b-3p
- hsa-miR-548m
- hsa-miR-6089
- hsa-miR-30b-3p
- hsa-miR-30c-1-3p
- hsa-miR-4529-5p
- hsa-miR-30a-5p
- hsa-miR-1208
- hsa-miR-3689c
- hsa-miR-7156-3p
- hsa-miR-30c-5p
- hsa-miR-204-5p
- hsa-miR-17-3p
- hsa-miR-6799-5p
- hsa-miR-548ap-3p
- hsa-miR-6505-5p
- hsa-miR-4740-5p
- hsa-miR-6847-3p
- hsa-miR-7977
- hsa-miR-6779-5p
- hsa-miR-653-3p
- hsa-miR-30e-5p
- hsa-miR-4756-3p
- hsa-miR-449a
- hsa-miR-6513-5p
- hsa-miR-383-3p
- hsa-miR-4515
- hsa-miR-338-3p
- hsa-miR-92a-1-5p
- hsa-miR-548aa
- hsa-miR-3689a-3p
- hsa-miR-7153-3p
- hsa-miR-5009-5p
- hsa-miR-320a-3p
- hsa-miR-4284
- hsa-miR-1288-3p
- hsa-miR-6883-5p
- hsa-miR-1269b
- hsa-miR-193a-3p
- hsa-miR-3919
- hsa-miR-8084
- hsa-miR-7844-5p
- hsa-let-7c-5p
- hsa-miR-1269a
- hsa-miR-497-3p
- hsa-miR-7106-5p

microRNA set: regulation of postsynaptic neurotransmitter receptor internalization (GO:0099149)
